GO term: mitochondrial gene expression
Species: Candida dubliniensis CD36
Database: Gene Ontology annotations
Description: The process of transcribing and translating the mitochondrial genome (mtDNA) to produce at least a subset of oxidative phosphorylation (OXPHOS) proteins, 2 rRNAs, and mitochondrial tRNAs, which are critical for ATP production. Protein maturation is included when required to form an active form of a product from an inactive precursor form.
Identifier: GO:0140053
Parent terms: is a gene expression
Child terms with annotated genes: mitochondrial RNA processing (2); mitochondrial transcription (1); mitochondrial translation (6)
Aspect: biological process
Evidence codes: IEA electronic annotation

Genes annotated directly (1):
- CD36_28500 (uncharacterized protein): acts upstream of or within, IEA

Further genes annotated to more specific terms (9):
ACO2, CD36_11790, CD36_62690, RPO41, CD36_11130, SUV3, CD36_08030, CD36_40920, CD36_03080
